Disease: Saul-Wilson syndrome
Species: Homo sapiens
Database: Rat Genome Database disease ontology annotations
Description: A bone development disease characterized by early developmental delay primarily involving speech, distinct facial features, short stature, brachydactyly, clubfoot deformities, cataracts, and microcephaly that has material basis in heterozygous mutation in the COG4 gene on chromosome 16q22.1.
Identifier: DOID:0111673
Synonyms: MICROCEPHALIC OSTEODYSPLASTIC DYSPLASIA; microcephalic osteodysplastic dysplasia, Saul-Wilson type; SWILS
Parent terms: is a autosomal dominant disease; is a osteochondrodysplasia
Evidence codes: IAGP association of genotype and phenotype

Genes annotated directly (1):
- COG4 (component of oligomeric golgi complex 4): IAGP from ClinVar; IAGP from OMIM; IAGP from ClinVar PMID:21185756; 2 more
